Organism: Gallus gallus
Source: Gene Ontology annotations
Aspect: molecular function
Evidence codes: IBA biological aspect of ancestor; IEA electronic annotation; IPI physical interaction

Genes annotated directly (6):
- CXCR4 (C-X-C motif chemokine receptor 4): enables, IEA
- MYH11: enables, IPI with UniProtKB:P02607 PMID:9741621
- MYLK2: enables, IBA
- MYO19 (myosin XIX): enables, IEA
- MYOC (myocilin): enables, IEA
- SPATA6 (spermatogenesis associated 6): enables, IEA; IBA

Further genes annotated to more specific terms (1):
IQGAP3

GO term: myosin light chain binding
Binding to a light chain of a myosin complex.
Identifier: GO:0032027
Parent terms: is a myosin binding
Child terms with annotated genes: myosin VI light chain binding (1)
